# GOBP_WOUND_HEALING

Organism: Homo sapiens
Source: MSigDB 2026.2.Hs, GO biological process

wound healing

Members (384):
ABHD17A, ACTB, ACTG1, ACVRL1, ADAM17, ADAMTS13, ADAMTS18, ADGRG1, ADIPOR2, ADORA2A, ADRA2A, ADRA2B, ADRA2C, ADTRP, AHNAK, AJAP1, AK3, ALOX12, ALOX15, ALOX5, ANGPT1, ANGPT2, ANGPT4, ANGPTL1, ANGPTL2,
ANGPTL4, ANGPTL6, ANGPTL7, ANO5, ANO6, ANXA1, ANXA2, APCS, APOE, APOH, ARFGEF1, ARHGAP24, ARHGAP35, ARHGEF19, ARL8B, AXL, BLOC1S3, BLOC1S4, C1QTNF1, C4BPB, C6orf89, CADM4, CARMIL2, CASK, CAV1,
CCN4, CD109, CD151, CD34, CD36, CD40, CD40LG, CD44, CD59, CD9, CDKN1A, CEACAM1, CELA2A, CELA2B, CHMP1A, CHMP1B, CHMP2A, CHMP2B, CHMP3, CHMP4A, CHMP4B, CHMP4BP1, CHMP4C, CHMP5, CHMP6,
CHMP7, CLASP1, CLASP2, CLDN1, CLDN3, CLDN4, CLEC7A, CLIC1, COL3A1, COL5A1, CORO1B, CPB2, CRK, CSRP1, CTSG, CYP4F11, CYP4F2, DAG1, DCBLD2, DDR1, DDR2, DGKA, DGKB, DGKD, DGKE,
DGKG, DGKH, DGKI, DGKK, DGKQ, DGKZ, DMTN, DSC2, DSP, DST, DUOX1, DUOX2, EDN1, EMILIN1, EMILIN2, ENG, ENPP4, ENTPD1, EPB41L4B, EPHB2, EPPK1, ERBB2, ERBB3, EREG, EVPL,
F10, F11, F11R, F12, F13A1, F13B, F2, F2R, F2RL1, F2RL2, F2RL3, F3, F5, F7, F8, F9, FAP, FBLN1, FCER1G, FER1L5, FERMT1, FERMT2, FERMT3, FGA, FGB,
FGF1, FGF10, FGF2, FGG, FGL1, FIBP, FIGNL2, FLNA, FN1, FOXA2, FOXC2, FUNDC2, FZD7, GATA1, GATA2, GATA4, GGCX, GNA12, GNAQ, GNAS, GP1BA, GP1BB, GP5, GP6, GP9,
HBB, HBEGF, HGFAC, HIF1A, HMGB1, HMOX1, HNF4A, HPSE, HRAS, HRG, HSPB1, HTN1, HTN3, HTR2A, IGF1, IL6, IL6R, IL6ST, ILK, INS, INSL3, ITGA2, ITGA5, ITGAV, ITGB1,
ITGB3, ITGB5, ITPK1, ITPR3, JAK2, JAML, JMJD1C, KANK1, KDR, KLKB1, KNG1, KRT1, KRT15, KRT6A, LACRT, LCK, LRG1, LYN, MACF1, MAPK14, MCAM, METAP1, MFSD2B, MIA3, MIR1298,
MIR15B, MIR17, MIR200B, MIR221, MIR29A, MIR34A, MIR451A, MMP12, MMRN1, MPIG6B, MRTFA, MTOR, MYH9, MYL12A, MYL9, MYLK, MYOF, MYOZ1, NACA, NDNF, NF1, NFE2L2, NOG, NOS3, NOTCH2,
NPR2, NRG1, OCLN, ODAM, OPN5, P2RY1, P2RY12, PABPC4, PAFAH2, PAK1, PDCD10, PDGFA, PDGFB, PDGFRA, PDPN, PEAR1, PF4, PHLDB2, PIK3CA, PIK3CB, PIK3CG, PLA2G4A, PLAT, PLAU, PLAUR,
PLCG2, PLEC, PLEK, PLET1, PLG, PLSCR1, POFUT3, PPARG, PPIA, PPL, PPP3CA, PRCP, PRDX2, PRKCA, PRKCD, PRKCE, PRKCQ, PRKG1, PROC, PROS1, PROZ, PTEN, PTK2, RAB3A, RAF1,
RAP2B, RASA3, REG3A, REG3G, RHOA, RHOC, RREB1, S100A10, SAA1, SCARB1, SCUBE1, SELP, SERPINA10, SERPINB2, SERPINC1, SERPIND1, SERPINE1, SERPINE2, SERPINF2, SFTA3, SH2B3, SLC11A1, SLC12A2, SLC6A4, SMAD3,
SMOC2, SMPD1, SPRR3, SRC, SRF, SRSF6, ST3GAL4, STXBP1, STXBP3, SVEP1, SYK, SYT11, SYT7, SYTL4, TBXA2R, TEC, TFPI, TGFB1, TGFB2, TGFBR1, THBD, THBS1, TLN1, TLR4, TMEFF2,
TMEM97, TMX1, TNF, TNFAIP3, TNFRSF12A, TOR1A, TPM1, TREML1, TRIM72, TSKU, TSPAN8, TUBB1, TYRO3, UBASH3B, USF1, VAV1, VAV2, VAV3, VCL, VEGFA, VEGFB, VIL1, VKORC1, VPS33B, VPS4A,
VPS4B, VTN, VWF, WAS, WNT4, WNT5A, WNT7A, XBP1, YAP1

Exact source: GO:0042060
